PMC6199354 F2
Homo sapiens, Enrichr library PFOCR Pathways 2023

Study: PMC6199354
Set type: genes read from a pathway figure of a published paper
Resource: https://pfocr.wikipathways.org/

Genes (10):
- USP15 (ubiquitin specific peptidase 15)
- APC (APC regulator of Wnt signaling pathway)
- CYLD (CYLD lysine 63 deubiquitinase)
- WLS (Wnt ligand secretion mediator)
- RNF146 (ring finger protein 146)
- USP8 (ubiquitin specific peptidase 8)
- RNF43 (ring finger protein 43)
- USP14 (ubiquitin specific peptidase 14)
- SMURF2 (SMAD specific E3 ubiquitin protein ligase 2)
- ZNRF3 (zinc and ring finger 3)
